# T-helper 2 cell differentiation

Organism: Rattus norvegicus
Source: Gene Ontology annotations
Aspect: biological process
Evidence codes: IEA electronic annotation; ISO sequence orthology; ISS sequence or structural similarity

The process in which a relatively unspecialized T cell acquires specialized features of a T-helper 2 (Th2) cell. A Th2 cell is a CD4-positive, alpha-beta T cell that has the phenotype GATA-3-positive and produces interleukin-4.

Genes annotated directly (7):
- Batf (basic leucine zipper ATF-like transcription factor): involved in, ISS; IEA; ISO
- Bcl3 (BCL3, transcription coactivator): acts upstream of or within, ISO
- Gata3 (GATA binding protein 3): acts upstream of or within, ISO | involved in, ISO
- Il4 (interleukin 4): acts upstream of or within, ISO
- Kmt2a (lysine methyltransferase 2A): involved in, IEA; ISO
- Men1 (menin 1): involved in, ISO
- Myb (MYB proto-oncogene, transcription factor): involved in, IEA; ISO

Identifier: GO:0045064
Parent terms: is a alpha-beta T cell activation involved in immune response; is a T cell differentiation involved in immune response; is a T-helper cell differentiation; part of type 2 immune response
